Ammonium transporter Rh type C (RHCG)
Therapeutic Target Database, literature-reported target

Gene: RHCG
Synonyms: Tumor-related protein DRC2; Rhesus blood group family type C glycoprotein; Rh type C glycoprotein; Rh glycoprotein kidney; Rh family type C glycoprotein; RHGK; PDRC2; CDRC2; C15orf6
Function: Functions as an electroneutral and bidirectional ammonium transporter. May regulate transepithelial ammonia secretion.

Drugs by highest clinical status
Investigative: [14C]methylamine (modulator)
